ERG (ETS transcription factor ERG)
Homo sapiens, ChEA3 tissue library, fibroblast

Content: genes co-expressed with the factor in samples of this tissue

Co-expressed genes (300):
PCOLCE2, BCL6B, FAM25C, C9orf57, BNIP3P15, RP11-730A19.7, NPR3, CD93, ADRA2C, APLN, PECAM1, PCDHGC5, ADGRF5, GRAP, ANGPTL5, GKN1, LHFPL2, SACK1A, AC005008.3, CDH5, PLVAP, DOK5, VN1R20P, HLA-DPA3, SCML2P2,
MYO1E, HTR5A, HCRTR2, CRYAB, GIMAP1-GIMAP5, HYDIN2, GIMAP6, LEMD1, PCSK1, PRUNE2, MFAP5, PHB1P2, NOTCH3, HSPB7, IL26, DPYS, MEDAG, EBF1, HYDIN, TAS2R6P, RP11-16F15.4, SORBS2, MEOX2, ETV3L, TLR1,
RP5-1155K23.4, VWF, COL5A3, SH3D19, YRDCP2, LOXHD1, RAPGEF5, H1-1, CTD-2336H13.1, SORCS2, PENK, AIG1P1, NR6A1, AC226119.4, RP11-365D9.1, TNFRSF4, SEMA3C, ADAM12, VCAN, RP11-5P18.1, RP11-927P21.12, HLA-DPB2, UTRN, CLCP1, ABHD2,
DGKK, PAPPA2, POSTN, LGI2, GIMAP8, FNIP2, EBF3, CXCR6, FBXW4P1, ZNF532, AIF1, MTCO3P35, ACAN, B3GALT5, FAR2P2, EN1, RP3-340H11.2, SH2D3C, CHI3L1, PDE1A, PTPN20, ERVFRD-3, ISLR, PDGFB, FBN1,
CTC-260E6.7, CACNB4, TNS1, KCND2, MYOM2, BMX, AC012512.1, RAB25, ANKH, EFEMP1, P2RY2, SPAG9, RP11-17P16.2, CSMD2, RP11-520B13.8, XG, ABCF2P2, AK4, VEGFD, WFDC6, PTPN20CP, IRF6, RP11-397K18.1, CHD7, SLC1A4,
HMGB1P23, VWFP1, GREM2, RCC2P4, ESYT2, KB-1907C4.2, COL6A6, PCDH12, CDC37P1, RBPMS2, ONECUT1, YRDCP1, HOXC5, INPP5F, APOA5, SH3PXD2B, SNX25, PEG3, EIF4EBP2, RP11-317B7.2, EPB41L4B, RP3-425C14.7, OR13K1P, PTGIS, RPS15AP7,
ZDHHC20, FAM180A, LPA, FKBP1AP2, MUC4, RNF19BPY, TRPC2, B4GALT1, AHSG, RP11-78F17.3, PCARE, IGFL1, DSP, OLFML2B, PHC1P1, HTR1F, RP11-138C24.2, MALL, GALNT1, ADD2, POU2F1, IGFBP3, ITGB2, CCDC80, HECW2,
TRH, SPINT3, RP6-127F18.2, SLC2A3P1, DSG1, CTD-2501O3.2, EMX1, ITGAV, NLGN3, RP11-255A11.4, RFX7, CD300C, OSBPL8, RPS12, DCLK3, RP11-718M20.5, ADAMTS2, RPL22, SPATA31D5P, CNTN2, GABRP, CTD-2666L21.1, PTPRC, ADAMTSL1, HMOX1,
ATP6V0E1P3, RNF144A, SLC7A8, ATP10A, LRRC32, TENM3, RP11-753E22.3, KDM7A, CASR, MAPK4, RP11-1267H10.2, DDX18P1, PLA2G4F, PRRX1, EPS8, CRISP1, TAS2R60, C3P1, SUPT20HL2, CYP1B1, SETD7, ZNF705G, SOX18, PRAMENP, HEYL,
ROR1, HOXD8, MED14, MRPS18AP1, RP11-41L14.1, MTURN, RP4-635A23.4, ITGB5, ROBO4, CT476828.21, CT476828.5, OR13H1, ITIH6, NXF2B, ITGBL1, BGN, KCNA1, H1-6, AC109631.1, RPL7AP72, MRPL42P4, CHSY3, UMOD, SUMO2P2, SLC22A23,
CHRNA9, AC104058.1, STRBP, AC068279.3, JAML, TAS2R3, ARHGEF34P, COMP, GPAA1P1, ZSWIM5P3, DEFB132, RPS15A, TJP1, GRK1, MAP3K19, FNBP1L, UGT3A1, ZNF541, ITGA11, BACE2, TLR12P, DACT1, MYO9A, MN1, ZNF423,
LTBP2, SNX9, SBSN, OR5B19P, DOK7, LGMN, MROH3P, ANXA10, NKAIN1, FAM20B, MARVELD2, DSPP, LARS1, SCML2P1, SMARCC1, C11orf42, SPNS3, RP11-216N14.5, KAZALD1, WFDC2, CRLF1, SLC10A2, THBD, TCP11X2, NLGN1
